Organism: Caenorhabditis elegans
Source: Alliance of Genome Resources disease annotations
Evidence codes: IEA electronic annotation

Associated genes (3):
- dop-1 (Dopamine receptor 1): marker via orthology, IEA based on Drd1 (Rno)
- dop-2 (Dopamine receptor 2): marker via orthology, IEA based on Drd2 (Rno)
- hda-4 (Histone deacetylase 4): implicated via orthology, IEA based on HDAC4 (Hsa), Hdac4 (Mmu)

Disease: eating disorder
A disease of mental health that is characterized by abnormal eating habits that may involve either insufficient or excessive food intake to the detriment of an individual's physical and emotional health.
Identifier: DOID:8670
Synonyms: appetite disorder; appetite disorders; Eating Disorders; Feeding and Eating Disorders; feeding disorder; feeding disorders
Parent terms: is a disease of mental health
